Organism: Homo sapiens
Source: Harmonizome dataset Reactome Pathways 2014
Set type: pathway

Genes (10):
PPP2CB, ENSA, CCNB1, PPP2R2D, MASTL, PPP2CA, PPP2R1B, PPP2R1A, ARPP19, CDK1

Set: MASTL Facilitates Mitotic Progression
Link: http://www.reactome.org/PathwayBrowser/#/R-HSA-2465910
